# L3MBTL1 (L3MBTL histone methyl-lysine binding protein 1)

Organism: Homo sapiens
Source: ChEA3 tissue library, lymphatic
Content: genes co-expressed with the factor in samples of this tissue

Co-expressed genes (300):
SCAND2P, PIGL, DMAC2L, IL9RP3, GUSBP2, RP11-10O17.1, RP11-345P4.6, ZNF785, ZNF765, AP000347.2, GTF2IP12, MLYCD, NBPF12, HLA-L, DNASE1, NBPF11, GANC, CHST12, RRN3P3, AC005154.7, ZFP41, TRIM56, RPL23AP64, LRRC37A17P, LASP1NB,
ZC3H6, CCDC32, WHAMMP3, CROCCP3, RP11-58E21.1, ZNF891, LINC01347, FAM168A, TTN, FBXO24, DET1, ZNF529, C2orf92, BANP, TAC4, ZBTB32, ZNF383, SPDYE5, LIMD1, ZNF519, CCDC200, MAPKAPK5, SPDYE1, GTF2IP7, TIMM23B,
NBPF9, RP11-384K6.6, RP11-574K11.31, SPDYE15, FDPSP7, RBM5, RP11-274B21.2, CLUHP3, ZNF701, RP11-206L10.2, SMG1P1, TRIM17, NUTM2D, ACYP2, SPDYE6, NUMA1, BPIFB9P, ZNF605, ZNF345, CH17-472G23.2, TMEM191C, ZNF154, MMP24, SPDYE2, AKAP13,
MNT, HLA-DPB2, RP11-1023L17.1, CROCCP2, ZNF417, RP11-949J7.8, SCIMP, IPO5P1, GPN2, RELT, CECR7, SMIM8, SDHAP1, RP11-252A24.2, RP11-1277A3.2, RP11-480I12.9, POLR1HASP, FRG1HP, RPAIN, RP11-504P24.3, LRRC37A, ADCY10P1, CCDC180, AC241585.1, AC245100.1,
KIAA2012, RRN3P1, EIF4ENIF1, RRN3P2, ZNF550, PPP1R9B, RP11-106M3.2, TAF1, LRRC37BP1, RHOBTB2, DIS3L2, ALG14, SUGT1P2, BMS1P1, PKD2L2, SPDYE2B, SLC71A3P, PDPK2P, FBXW8, ATP2A1, PARGP1, GTF2IP20, KCNJ13, SMG1P7, RP11-100G15.12,
RP1-283E3.4, CICP14, ZNF525, GUSBP1, ZNF761, RP11-146B14.1, CFAP410, IKZF3, BCLAF3, SMG1, LRCH3, RPS6KB2, AF011889.5, INCA1, GFOD3P, PCDHGA1, TMEM260, ZNF839, ZC3H12B, RP11-177B4.1, JRK, FAM86B3P, TEN1-CDK3, CAPN3, IQCC,
NUDT22, CTD-3105H18.18, SLC9A7, AMZ1, CLCN6, DNAJB13, SLCO5A1, NRN1L, RP11-43F13.1, LINC00680, NPPA, TMEM161B, ZNF813, AGAP4, MFSD11, RP11-353N4.5, RP11-33B1.1, MATN1, NUTM2B, ERVK3-1, AGAP5, CCDC150P1, ZNF596, MED28, RPL23AP87,
FER1L5, ABO, HERC2P4, RP11-564A8.4, TTBK2, SLC68A1, LRRC37A4P, TEX21P, ZNF566, ANKRD18DP, RP11-458D21.5, CICP16, PUS7L, RP11-124L9.2, SUZ12P1, PRB3, PFN1P2, NKAPP1, DLEU1, PFN1P8, CHFR, GAPDHS, LRIG2, MRLN, ANKRD20A5P,
MYL6BP1, MPV17L, KIF27, MCM3AP, WASH5P, PRRT3, PMM2, RP11-646I6.3, TRGV2, RBM4B, UBE2L4, RBBP4P2, NSUN6, PLGLB1, RP11-484L7.1, METTL17, TMEM191A, ST3GAL2, ZNF875, HMBOX1, ZNF28, BMS1P4, NPIPB4, EP400, TPTE2P2,
GBGT1, KCNQ1, TRIM41, ZNF385C, R3HDM2, ROCK1, ZC3H10, TEX9, RP11-894J14.5, ACBD6, NPIPB1P, GNRHR, SCLY, WASHC2EP, PDPK1, RP11-496H1.1, ZFAT, ZFP90, GNB5, PDXDC2P, AC007875.2, ANKRD18CP, RBM12B, CCDC197, RP11-231C14.6,
GHRL, ALG1L2, PIGBOS1, AC093642.5, THTPA, ZNF718, RP11-686G8.1, DGKD, DEFB109B, SHISA6, RP11-726G1.1, SMG1P2, OR5BK1P, SPNS1, RAB28P5, RPL23AP34, SIGLEC6, ATOSA, RP11-6L6.2, TPTEP1, NOL12, RSKR, ARIH2, STARD5, RP11-505K9.4,
ZNF518A, AC009120.3, NEURL4, RP3-449O17.1, BRI3BP, BMS1P2, RP11-128B16.5, ZNF137P, RP11-763B22.3, XKR4, RP11-295P9.13, WDR93, TINCR, PDPR, NBPF1, CTD-2666L21.1, WDR81, CSNK1G1, STPG4, AC010547.9, MRPS31P5, HAUS5, RP11-343C2.7, TMC3, EFCAB11
